Relations of Homo sapiens PCOTH in curated interaction databases, through Pathway Commons

PCOTH interacts with PSMA3 (IntAct/BioGRID) [PMID 25416956].